LS123 LARGE INTESTINE
Homo sapiens, Enrichr library Cancer Cell Line Encyclopedia

Set type: genes highly expressed in a cancer cell line relative to other lines
Resource: https://portals.broadinstitute.org/ccle/home

Genes (85):
ACE2 ALPP ATG9B BCL2L15 BTG4 C4BPB C6orf15 C8orf34 CCL5 CLIC5 CLTRN CST5 CXCL11 DNAH12 DNAH3 EDAR ETV7 FLJ21369 GAST GNGT1 GREB1L H4C8 HERC6 HOXB8 HPGD
IFNL1 IFNL2 IL1R2 IL1RAPL1 IL20RA IL36RN JPH2 KISS1 KLC3 KLK10 KLK5 KLK6 KLK8 KRT20 KRTAP3-1 KRTAP4-12 LGR6 LOC100287765 LOC100505839 LOC100506431 LOC100506929 LOC100507025 LOC100507429 LOC153469 LOC388630
LRRN1 LY6G6C LYPD3 MAB21L4 MUC16 MUC4 MYH15 NT5DC4 OAS3 OASL OLR1 OR2B6 PABIR3 POU2F3 PSG11 RGS7 RIGI RNF39 RSAD2 SH3TC2 SIK2 SLC15A3 SLC6A20 SOSTDC1 SPOCK2
SPRR1A TCHH TH TMEM52B UPK2 VGLL1 VPS35 ZBP1 ZNF749 ZSCAN12P1
